Organism: Rattus norvegicus
Source: Gene Ontology annotations
Aspect: biological process
Evidence codes: IBA biological aspect of ancestor; IDA direct assay; IEA electronic annotation; IEP expression pattern; IMP mutant phenotype; ISO sequence orthology; ISS sequence or structural similarity

Genes annotated directly (67):
- Ace (angiotensin I converting enzyme): acts upstream of or within, ISO | involved in, IEP PMID:7977726; ISS; ISO
- Agtr1a (angiotensin II receptor, type 1a): acts upstream of or within, ISO | involved in, IBA; ISO
- Agtr1b (angiotensin II receptor, type 1b): acts upstream of or within, ISO | involved in, IBA
- Agtr2 (angiotensin II receptor, type 2): involved in, IEP PMID:11924718
- Aldh1a1 (aldehyde dehydrogenase 1 family, member A1): involved in, IEP PMID:15567713
- Aldh1a2 (aldehyde dehydrogenase 1 family, member A2): involved in, IEP PMID:15567713
- Aldh1a3 (aldehyde dehydrogenase 1 family, member A3): involved in, IEP PMID:15567713
- Aldh9a1 (aldehyde dehydrogenase 9 family, member A1): involved in, IEP PMID:19150623
- Apaf1 (apoptotic peptidase activating factor 1): involved in, IEP PMID:27665619
- Asl (argininosuccinate lyase): involved in, IEP PMID:10473900
- Ass1 (argininosuccinate synthase 1): involved in, IEP PMID:10473900
- Bloc1s6 (biogenesis of lysosomal organelles complex 1 subunit 6): involved in, IEA
- Bmp4 (bone morphogenetic protein 4): acts upstream of or within, ISO | involved in, ISS; ISO
- Ca2 (carbonic anhydrase 2): involved in, IEP PMID:9655354
- Casp9 (caspase 9): involved in, IEP PMID:27665619
- Cat (catalase): involved in, IMP PMID:22733796
- Ckmt1 (creatine kinase, mitochondrial 1): involved in, IEP PMID:8086475
- Clcnka (chloride voltage-gated channel Ka): involved in, IEP PMID:11479722
- Cyp26a1 (cytochrome P450, family 26, subfamily a, polypeptide 1): involved in, IEP PMID:15567713
- Cyp26b1 (cytochrome P450, family 26, subfamily b, polypeptide 1): involved in, IEP PMID:15567713
- Cyp4a1 (cytochrome P450, family 4, subfamily a, polypeptide 1): involved in, IEP PMID:9281597; IBA
- Cyp4a2 (cytochrome P450, family 4, subfamily a, polypeptide 2): involved in, IEP PMID:9281597; IBA
- Cyp4a2l1 (cytochrome P450, family 4, subfamily a, polypeptide 2 like 1): involved in, IEP PMID:9281597; IBA
- Cyp4a3 (cytochrome P450, family 4, subfamily a, polypeptide 3): involved in, IEP PMID:9281597; IBA
- Cyp4a8 (cytochrome P450, family 4, subfamily a, polypeptide 8): involved in, IEP PMID:9281597; IBA
- Dcn (decorin): involved in, IEP PMID:15282150
- Egf (epidermal growth factor): involved in, IEP PMID:1570198
- Fadd (Fas associated via death domain): involved in, IEP PMID:27561622
- Fbn1 (fibrillin 1): involved in, IEP PMID:9815129; IMP PMID:9815129
- Fstl3 (follistatin like 3): involved in, IEP PMID:14692692
- Gatm (glycine amidinotransferase): involved in, IEP PMID:205820; IDA PMID:4027351
- Gfra1 (GDNF family receptor alpha 1): involved in, IEP PMID:15381258
- Has2 (hyaluronan synthase 2): involved in, IEP PMID:17706761
- Hmgcs2 (3-hydroxy-3-methylglutaryl-CoA synthase 2): involved in, IEP PMID:8099282
- Hnf1b (HNF1 homeobox B): acts upstream of or within, ISO | involved in, ISO; ISS PMID:1677179
- Hnrnpk (heterogeneous nuclear ribonucleoprotein K): involved in, IEP PMID:16488668
- Hpgd (15-hydroxyprostaglandin dehydrogenase): involved in, IEP PMID:24647712
- Hspa4 (heat shock protein family A (Hsp70) member 4): involved in, IEP PMID:21938673
- Hspa8 (heat shock protein family A (Hsp70) member 8): involved in, IEP PMID:9764759
- Hyal2 (hyaluronidase 2): involved in, IEP PMID:17706761
- Invs (inversin): acts upstream of or within, ISO | involved in, IBA
- Kcnj8 (potassium inwardly-rectifying channel, subfamily J, member 8): involved in, IEP PMID:12466933
- Lef1 (lymphoid enhancer binding factor 1): involved in, IEP PMID:17329570
- Lhx1 (LIM homeobox 1): acts upstream of or within, ISO | involved in, ISS
- Lrp2 (LDL receptor related protein 2): acts upstream of or within, ISO | involved in, IEA
- Lrp4 (LDL receptor related protein 4): acts upstream of or within, ISO | involved in, IEA; ISO
- Mme (membrane metallo-endopeptidase): involved in, IEP PMID:1547865; ISS; IEA; ISO
- Mmp9 (matrix metallopeptidase 9): involved in, IEP PMID:9733107
- Mpst (mercaptopyruvate sulfurtransferase): involved in, IDA PMID:6573924
- Nphp3 (nephrocystin 3): acts upstream of or within, ISO | involved in, IBA; IEA; ISO
- Pcsk9 (proprotein convertase subtilisin/kexin type 9): involved in, IEP PMID:12552133; IEA; ISO
- Pkd1 (polycystin 1, transient receptor potential channel interacting): acts upstream of or within, ISO | involved in, IEA; ISO
- Ppat (phosphoribosyl pyrophosphate amidotransferase): involved in, IEP PMID:476627
- Rgn (regucalcin): involved in, IEP PMID:8794449
- Rida (reactive intermediate imine deaminase A): involved in, IEP PMID:9609467
- Serpinf1 (serpin family F member 1): involved in, IEP PMID:17497179
- Sgce (sarcoglycan, epsilon): involved in, IEP PMID:14625080
- Slc34a1 (solute carrier family 34 member 1): involved in, IEP PMID:10405196
- Smad1 (SMAD family member 1): involved in, IEP PMID:11850197
- Sox11 (SRY-box transcription factor 11): involved in, IEP PMID:10862152
- Tfap2a (transcription factor AP-2 alpha): involved in, ISS; IBA; ISO
- Tgfb2 (transforming growth factor, beta 2): involved in, IEP PMID:11245570; IEA; ISO
- Thra (thyroid hormone receptor alpha): involved in, IEP PMID:17496154
- Timeless (timeless circadian regulator): involved in, IMP PMID:10963667
- Tmed10 (transmembrane p24 trafficking protein 10): involved in, IEP PMID:10893644
- Tp73 (tumor protein p73): involved in, IEP PMID:15805112
- Zfp354a (zinc finger protein 354A): involved in, IEP PMID:8382778

Genes annotated directly: acts upstream of or within, ISO (101):
Acvr2b, Adamts1, Adamts6, Amer1, Anks6, Ap1b1, Ap2b1, Apc, Aqp11, Arid5b, Bax, Bcl2, Bcl2l11, Bicc1, Bmp10, C5, Cc2d2a, Cd2ap, Cdkn1c, Cep290, Cfh, Cntrl, Comt, Cplane1, Ctnnb1,
Ctnnd1, Cux1, Cxcr4, Cys1, Dchs1, Ddc, Dync2h1, Fat4, Fgf8, Fmn1, Foxc1, Foxc2, Foxd1, Frem2, Gimap6, Gli2, Gli3, Glis2, Gpc3, Ift20, Ift88, Jmjd6, Kcnj1, Kif3a, Lama5,
Lzts2, Mmp17, Myo1e, Ndufs6, Nek1, Nle1, Odc1, Ovol1, Pax2, Pcnt, Pdgfrb, Pkhd1, Plxnd1, Pou3f3, Prdm1, Ptcd2, Ptk7, Pygo1, Qrich1, Rhoa, Rhpn1, Robo1, Rpgrip1l, Rrm2b, Schip1,
Sgpl1, Shh, Slc12a1, Slit2, Smad4, Snx17, Tbc1d32, Tcf21, Tet2, Tfap2b, Tgfbr1, Tiparp, Tmem67, Tns2, Trex1, Tsc1, Tsc2, Umod, Upk3a, Vegfa, Wdpcp, Wnt11, Wnt5a, Wnt9b, Zbtb14,
Zfp950l8

Genes annotated directly: involved in, IEA; ISO (13):
- Arl13b (ARF like GTPase 13B)
- Bmp6 (bone morphogenetic protein 6)
- Cenpf (centromere protein F)
- Cul3 (cullin 3)
- Exoc5 (exocyst complex component 5)
- Itga8 (integrin subunit alpha 8)
- Prox1 (prospero homeobox 1)
- Ren (renin)
- Sall1 (spalt-like transcription factor 1)
- Six1 (SIX homeobox 1)
- Sulf2 (sulfatase 2)
- Wfs1 (wolframin ER transmembrane glycoprotein)
- Zng1a (Zn regulated GTPase metalloprotein activator 1A)

Genes annotated directly: involved in, ISO (13):
C1galt1 Enpp1 Gata3 Hells Ift25 Ift27 Pax8 Pcsk5 Six2 Stra6 Traf3ip2 Wnt4 Wt1

Genes annotated directly: involved in, ISS; ISO (4):
- Arl3 (ARF like GTPase 3)
- Bag6 (BAG cochaperone 6)
- Ift54 (intraflagellar transport 54)
- Sulf1 (sulfatase 1)

Genes annotated directly: acts upstream of or within, ISO | involved in, ISO (4):
Agt, Bmp7, Greb1l, Dtnbp1

Shown not to apply (2):
- Cited1 (Cbp/p300 interacting transactivator with ED-rich tail 1)
- Cited2 (Cbp/p300 interacting transactivator with ED-rich tail 2): involved in, ISO

Further genes annotated to more specific terms (181):
Abcc2, Acat1, Acta2, Actn4, Adamts16, Ahr, Akr1b1, Ampd2, Angpt1, Angpt2, Anpep, Aph1a, Aqp1, Aqp2, Arg2, Asxl1, Basp1, Bdnf, Bmp2, Bmper, Calb1, Cd24, Cd34, Cd44, Cer1,
Cfi, Cited1, Col4a3, Col4a4, Commd5, Crlf1, Ctnnbip1, Ctns, Ctsh, Ctss, Cxcr2, Dact2, Dchs2, Dlg1, Dlg5, Dll1, Dspp, Edn1, Ednra, Efnb2, Egr1, Enpep, Epcam, Epha4, Epha7,
Erbb4, Ext1, Eya1, Fgf1, Fgf10, Fgf2, Fgfr1, Fgfr2, Foxj1, Fras1, Gcnt1, Gcnt3, Gcnt4, Gdf11, Gdf6, Gdnf, Gpr4, Grem1, Gzf1, Hes1, Hes5, Hey1, Heyl, Hoxa11, Hoxc11,
Hoxd11, Hs2st1, Hs3st3a1, Hs3st3b1, Id2, Id3, Ilk, Irx1, Irx2, Irx3, Itga3, Jag1, Kank2, Kif26b, Kirrel3, Klf15, Klhl3, Lamb2, Lgr4, Lrrk2, Magi2, Mef2c, Mir125b1, Mir125b2, Mir216a,
Mir216b, Mir217, Mir330, Mpv17, Mtss1, Myc, Nf1, Nid1, Nkx3-1, Nog, Notch1, Notch2, Notch3, Nphs2, Npnt, Nrp1, Nup107, Nup133, Nup160, Nup85, Osr1, Osr2, Pbx1, Pdgfb, Pdgfra,
Pds5a, Pecam1, Pgf, Plce1, Podxl, Ppp3ca, Prkx, Prom1, Pspn, Ptch1, Ptpro, Rara, Rarb, Rdh10, Ret, Robo2, Sdc1, Sdc4, Sec61a1, Sec61a2, Sfrp1, Sim1, Six4, Slc15a1, Slc15a2,
Slc22a1, Slc22a6, Slc2a5, Slc4a4, Slc5a1, Smad2, Smad3, Smad5, Smad6, Smad7, Smad9, Smo, Sox17, Sox4, Sox8, Sox9, Spp1, Spry1, Tacstd2, Tgfb1, Tmem59l, Tshz3, Vangl2, Vcan, Wnk4,
Wnt1, Wnt6, Wnt7b, Wwtr1, Zbtb16, Zmpste24

GO term: kidney development
The process whose specific outcome is the progression of the kidney over time, from its formation to the mature structure. The kidney is an organ that filters the blood and/or excretes the end products of body metabolism in the form of urine.
Identifier: GO:0001822
Parent terms: is a animal organ development; part of renal system development
Child terms with annotated genes: metanephros development (95); mesonephros development (108); cell migration involved in kidney development (2); pronephros development (8); kidney morphogenesis (103); cell differentiation involved in kidney development (46); kidney vasculature development (22); nephron development (164); collecting duct development (16); juxtaglomerular apparatus development (7); renal inner medulla development (3); renal outer medulla development (2); kidney epithelium development (164); kidney mesenchyme development (13); cell proliferation involved in kidney development (9); renal capsule development (1); kidney smooth muscle tissue development (2)
